ZNF718 (zinc finger protein 718)
Homo sapiens, ChEA3 tissue library, urinary

Content: genes co-expressed with the factor in samples of this tissue

Co-expressed genes (300):
RP11-495P10.10, RPL23AP34, AC092835.2, RPS21P4, PFN1P8, RP11-340E6.1, RP3-465N24.5, GHRL, TAS2R12P, RP11-453E17.3, RP11-84A14.6, GJA9, PDE4DIPP4, RP11-353N4.5, CR848007.2, CEP164P1, RP5-1173I20.1, AC007272.3, RP11-295P9.13, RP11-43F13.1, PFN1P4, RP11-458D21.5, CH17-385C13.2, C3orf86P, PPIEL,
STRIP1, GCSHP3, RP11-403I13.9, RP11-697N18.3, ZBTB32, PLGLB2, CH17-478G19.2, AC016582.2, SEC22B, RP11-236F9.2, BMS1P4, ADAM20P1, RP11-407P15.1, RP11-119D9.4, PFN1P3, MRPL35P3, CTD-2285G11.1, XX-FW81066F1.2, NKAPP1, AC130709.1, CTD-2313N18.7, RP4-614O4.11, H3P4, PGBD4P3, SIGLEC22P,
RP11-508N22.9, RP11-848G14.2, PKD1L3, LGALS9DP, RP11-505K9.4, RP5-937E21.8, TRGV1, DEFB109D, PPP1R2P1, BMS1P21, ANTXRLP1, ENPP7P1, RP11-141C7.5, OR2A1, AP002884.2, RP11-369J21.13, FAM187B2P, HMGN2P28, AC018804.6, PARGP1, BMS1P7, ZNF705EP, FAM91A3P, AC007875.2, BMS1P2,
MIPEPP3, RP11-382B18.5, OR52H2P, ACYP2, SUGT1P1, SEPTIN14P19, RP11-134G8.6, RP11-402G3.3, RP11-193F5.4, RP11-343C2.9, RP11-402G3.5, RP11-815J4.6, EXO5, RP11-301M17.1, RP11-77K12.5, RP11-303G3.6, RP11-553K23.2, RP11-474N8.9, OR52V1P, GLUD1P2, ALG1L2, RPL23AP53, RPL23AP51, CCDC192, RP11-885B4.2,
PRSS51, UBXN8, FAM238A, IDSP1, SPTLC1P1, RP11-23J9.7, ZNF705A, LINC00674, RP11-15H20.8, SRP54-AS1, HMGB1P35, RP11-73B2.6, TRGV2, RPS3AP34, PARP4P3, RP11-266K4.1, GPR79P, RP11-403P17.5, GLUD1P3, TEX12, LINC03124, AC144568.4, AC023908.1, SMURF2P1, WASHC2EP,
CTXN2, AC090958.5, AC213203.1, PPP1R2, PFN1P6, TRGV3, CYP2G1P, LMO7DN, RP11-586K12.13, OR7E47P, YTHDF3, RNASE3, RP11-157L3.6, CTD-2666L21.1, ERMAP, RP11-1223D19.1, FAM86HP, RP5-875O13.6, CTC-295J13.3, MBL1P, PTCHD3P1, OR2C3, PGA5, AF011889.5, OR5AH1P,
RFPL1, MISFA, ESRRAP2, RP11-23J9.6, WASHC2FP, HCG27, REP15, TSTD3P, ANOS2P, NR2E3, RAB40AL, CSNK1G1, KLRA1P, RP11-100G15.12, AC055876.1, LA16C-306E5.2, ZBTB45P1, AC093642.5, AC005779.2, ZNF137P, ADAM21, RP11-113D6.10, RP11-274B21.13, CCDC196, ZFP90,
AC131097.4, OR5BK1P, XXBAC-BPG181B23.6, RP11-123K3.4, HSFY2, TEX21P, CC2D2B, ULK4P2, ZNF518A, AC004381.8, RP11-795F19.5, RP11-403F21.4, NPPA, MRPS31P4, C14orf180, ANKRD62P1, RPS4XP16, CCL27, DEFB109B, RPS10P2, VPS11, RP11-506K19.1, GOLGA8M, RSU1P3, AC243587.1,
HMGN2P5, RP11-50E11.2, RP11-727A23.8, RP11-605P22.1, RP1-302G2.5, RP11-58C22.1, RP3-511B24.5, RP11-1223D19.2, RP11-134E15.1, TBC1D26, PDPK2P, GS1-259H13.13, ARSLP1, AGAP10P, GXYLT1P4, CCDC180, TRIM26BP, INHCAP, RP11-727A23.1, RNASE2, RP11-98L12.2, RP11-763B22.3, SYNJ2BP-COX16, GLUD1P6, HCG22,
RP11-55J15.2, FAM86FP, SPDYE18, RP4-777O23.3, RP11-262H14.11, RP13-33H18.1, FMO2, AGAP13P, FAM91A1, XX-CR54.1, SLC30A5, OR51K1P, BTNL10P, AC027682.1, RP11-100G15.10, TPTE2P3, RP11-472I20.5, FTCDNL1, HNRNPCP2, KRT18P12, RP11-141C7.2, PSPC1P1, EEF1DP2, OR6E1P, PHF24,
ZNF512, RPSAP41, HMGN2P27, RP11-756A22.7, SUGT1P3, TSSK1B, BP-2189O9.2, RP11-27I1.4, HNRNPA1P62, BMS1P12, AC018735.1, CYP4F25P, POM121L9P, RP11-404P21.9, RNASE4, RAB40A, IGKJ2, OR3A3, RP13-210D15.4, RP11-119F19.4, RP11-146B14.1, PIK3R6, CH17-13I23.3, RP11-81A22.5, TPTE2P6,
CHRM1, RP11-244K5.6, RP11-903H12.5, RP11-12A20.11, CHRNB2, AC007283.4, HNRNPA1P7, AMY1B, RP11-69H7.2, TIRAP, RP13-512J5.1, SEC16B, RP11-574K11.31, BLID, SCAMP1, ALX3, RP11-96L14.7, VENTXP6, AC002429.5, FAM184B, IFNWP19, RRN3P2, ZNF839, CLDN34, NFATC3
